Kinase: PDIK1L (PDLIM1 interacting kinase 1 like)
Species: Homo sapiens
Database: KEA3, GTEx.coexp library
Content: genes co-expressed with the kinase across GTEx samples

Co-expressed genes (300):
ABCA5, ABTB3, ACTR3C, AFTPH, ANKRD17, AP1AR, AP1G1, AP1M2, AP5M1, API5, APPL1, ARMCX5, ATXN7L3B, AVL9, BCL2L10, BDH1, BICDL2, BRCC3, BRI3BP, C10orf95-AS1, C11orf52, C19orf73, C1orf210, C2orf15, C5orf22,
CAAP1, CAMSAP3, CARNMT1, CBLC, CBR4, CCDC186, CCNC, CD2AP, CDC42BPG, CDH1, CDS1, CEP20, CERS4, CHAD, CHMP4C, CHTOP, CKMT1A, CLINT1, CLPX, CNKSR1, CNOT7, COASY, COG3, COQ4, CRB3,
CRKL, CROT, CSNK2A1, CXADR, DCAF11, DCLRE1A, DDX31, DENR, DLG1, DLG3, DNAAF2, DNAJC16, DOLPP1, DOP1B, EBAG9, EDRF1-DT, EI24, EIF4H, ELMO3, EPS8L2, ESRP1, ESRP2, EXPH5, FAABTP, FAAH2,
FAM133B, FAN1, FANCF, FASTKD3, FBXO28, FBXO45, FBXO48, FHIP1A, FIGNL1, GAS8-AS1, GCAT, GGT6, GLOD4, GLS2, GMNN, GOLPH3L, GOSR1, GPD2, GPHN, GRHL2, GSK3B, GTF2A1, GTF3C2, GTF3C4, GTPBP10,
GUF1, HCN3, HEATR5B, HMGCR, HOMER2, HOOK1, HSBP1L1, HSD17B8, HTT, IFNLR1, ILDR1, IMPA2, INCENP, JMJD7, KAT14, KDF1, KDM4A, KDM4C, KICS2, KLHDC10, KLHL28, KMT2C, KMT5B, L2HGDH, LAMTOR3,
LARGE2, LARP1, LEO1, LIN7C, LINC01806, LMBRD2, LMTK2, LNX2, LRBA, LRPPRC, LSR, LYPLA1, MACO1, MAL2, MAP10, MAP3K21, MAP3K9, MAPK6, MAPK8, MARCHF6, MARS2, MARVELD2, MBLAC2, MCUR1, MFSD8,
MIX23, MKRN2OS, MPHOSPH10, MPV17L, MREG, MSH2, MTERF1, MTMR1, MTMR4, MTRF1, MYCL, N4BP2, NDFIP2, NDUFAF6, NFX1, NIF3L1, NIPAL1, NKAPD1, NMRK1, NRG4, NSD1, NUDT12, OCLN, OLA1, ORC4,
ORC5, OSBP, OSBPL2, PALB2, PANK1, PANK3, PATJ, PAXIP1, PAXIP1-DT, PDCD4, PDPK1, PDS5A, PEX1, PEX11B, PGAM5, PGBD2, PIGN, PIK3CB, PLPP6, PMS2, POLR3B, PPIL2, PROSER1, PRPF19, PRRG2,
PRSS16, PUM2, RAB14, RANBP6, RBAK, RELCH, RIOX2, RLIG1, RMI1, RMND5A, RNF128, RNF170, RNF43, RORC, RPAP2, RTL10, SACK1H, SARS2, SELENOI, SEMA4G, SETD6, SGPP2, SH3YL1, SIKE1, SIPA1L3,
SLC10A5, SLC12A8, SLC25A46, SLC33A2, SLC39A11, SLC39A9, SLC67A2, SMARCAD1, SMG1, SNX4, SOWAHB, SPINT1-AS1, SRD5A1, SS18L1, STX19, TADA1, TARBP1, TFAP4, THEM6, THNSL1, TIMCC, TMEM238, TMEM51-AS1, TMEM68, TNKS2,
TPD52, TPMT, TPRN, TRIT1, TRMT10A, TTC19, TUBGCP4, TXNL1, UBE2K, UBXN4, UCHL5, ULK3, VPS36, VPS50, VTA1, WDR89, WRNIP1, XIAP, ZBED4, ZBTB11, ZBTB33, ZBTB6, ZC3H8, ZFP3, ZFP62,
ZHX1, ZNF138, ZNF180, ZNF195, ZNF253, ZNF33A, ZNF33B, ZNF468, ZNF551, ZNF554, ZNF675, ZNF681, ZNF682, ZNF696, ZNF706, ZNF714, ZNF721, ZNF726, ZNF749, ZNF770, ZNF772, ZNF776, ZNF786, ZNF823, ZNF92
